Familial Isolated Hyperparathyroidism
Homo sapiens, Rat Genome Database disease ontology annotations

Identifier: DOID:9009250
Synonyms: FIHPT; hereditary isolated hyperparathyroidism
Parent terms: is a primary hyperparathyroidism
Child terms with annotated genes: Hyperparathyroidism 4 (1); Hyperparathyroidism 1 (2)
Evidence codes: IAGP association of genotype and phenotype

Genes annotated directly (1):
- MEN1 (menin 1): IAGP from ClinVar PMID:17623761

Further genes annotated to more specific terms (2):
GCM2, CDC73
